# succinate transmembrane transporter activity (GO:0015141)

Organism: Caenorhabditis elegans
Source: WormEnrichr library Coexpression Predicted GO Molecular Function 2018
Set type: genes predicted for the term from their co-expression with genes already linked to it

Genes (96):
- aat-5 (Amino Acid Transporter)
- aqp-7 (Aquaporin-9)
- arrd-17 (Arrestin domain-containing protein 17)
- asb-2 (ATP synthase F(0) complex subunit B2, mitochondrial)
- avr-14 (Ig-like domain-containing protein;Neurotransmitter-gated ion-channel ligand-binding domain-containing protein)
- best-24 (Bestrophin homolog 24)
- C01C4.3 (Protein kinase domain-containing protein;Putative serine/threonine-protein kinase C01C4.3)
- C09D4.1 (putative MFS-type transporter C09D4.1)
- C46G7.1 (Ribonuclease kappa)
- cah-4 (Alpha-carbonic anhydrase domain-containing protein)
- cal-3 (EF-hand domain-containing protein)
- cal-5 (EF-hand domain-containing protein)
- cdc-50.B (Cell cycle control protein 50A)
- cdd-1 (Cytidine deaminase)
- cex-2 (Calexcitin-2)
- clip-1 (CAP-Gly domain-containing linker protein 1 homolog)
- cnb-1 (EF-hand domain-containing protein;Protein phosphatase 2B regulatory subunit cnb-1)
- dhhc-2 (Palmitoyltransferase)
- dlc-2 (putative dynein light chain 2, cytoplasmic)
- dlk-1 (Mitogen-activated protein kinase kinase kinase dlk-1)
- efn-2 (Ephrin RBD domain-containing protein)
- egl-15 (Myoblast growth factor receptor egl-15;receptor protein-tyrosine kinase)
- egl-44 (TEA domain-containing protein;Transcription enhancer factor-like protein egl-44)
- elt-3 (Transcription factor elt-3)
- F21D12.3 (Amino acid transporter transmembrane domain-containing protein)
- F22E12.1 (BPTI/Kunitz inhibitor domain-containing protein)
- F43B10.1 (EF-hand domain-containing protein)
- flp-18 (SVPGVLRF-amide 3)
- fos-1 (Transcription factor fos-1)
- gar-3 (Muscarinic acetylcholine receptor gar-3)
- glc-4 (Glutamate-gated ChLoride channel)
- got-1.2 (Aspartate aminotransferase, cytoplasmic)
- hex-2 (beta-N-acetylhexosaminidase)
- his-71 (Histone H3.3 type 1)
- inx-1 (Innexin)
- inx-12 (Innexin-12)
- inx-13 (Innexin)
- inx-17 (Innexin-17)
- inx-5 (Innexin-5)
- ipp-5 (inositol-polyphosphate 5-phosphatase;putative type I inositol 1,4,5-trisphosphate 5-phosphatase)
- kgb-1 (GLH-binding kinase 1)
- kin-16 (Receptor-like tyrosine-protein kinase kin-16)
- kin-2 (cAMP-dependent protein kinase regulatory subunit)
- kin-29 (Serine/threonine-protein kinase kin-29)
- kin-36 (Protein kinase domain-containing protein)
- klu-1 (C2H2-type domain-containing protein)
- kvs-5 (BTB domain-containing protein)
- mca-2 (Calcium-transporting ATPase)
- mct-4 (MFS domain-containing protein;Major facilitator superfamily (MFS) profile domain-containing protein)
- mef-2 (MEF2 transcription factor homolog)
- mlck-1 (Protein kinase domain-containing protein)
- mup-2 (Troponin T)
- mvk-1 (GHMP kinase C-terminal domain-containing protein)
- nhx-2 (Na(+)/H(+) exchanger protein 2)
- nkb-3 (Sodium/potassium-transporting ATPase subunit beta;putative sodium/potassium-transporting ATPase subunit beta-3)
- nlp-40 (Peptide P4)
- nnt-1 (NAD(P) transhydrogenase, mitochondrial)
- npr-22 (Neuropeptide receptor 22)
- pbo-5 (Proton-gated ion channel subunit pbo-5)
- pgp-10 (P-GlycoProtein related)
- pitp-1 (DDHD domain-containing protein)
- pkc-2 (Protein kinase C;Protein kinase C-like 2)
- ptp-4A2 (TYR_PHOSPHATASE_2 domain-containing protein)
- R07E3.1 (Papain family cysteine protease;Pept_C1 domain-containing protein)
- rcan-1 (Calcipressin-like protein)
- rfip-1 (FIP-RBD domain-containing protein)
- saeg-1 (Suppressor of activated egl-4 protein 1)
- sem-4 (Spalt-like protein sem-4)
- slc-36.2 (Amino acid transporter transmembrane domain-containing protein)
- snt-1 (C2 domain-containing protein;Synaptotagmin-1)
- snt-4 (C2 domain-containing protein)
- soc-2 (Leucine-rich repeat protein soc-2)
- sqst-2 (ZZ-type domain-containing protein)
- svh-2 (Tyrosine-protein kinase receptor svh-2)
- tnc-2 (Troponin C)
- tnt-3 (TropoNin T;Troponin T)
- tnt-4 (Troponin T, skeletal muscle)
- tpa-1 (Protein kinase C-like 1)
- tps-1 (Alpha,alpha-trehalose-phosphate synthase)
- twk-18 (TWiK family of potassium channels protein 18)
- twk-8 (Potassium channel domain-containing protein)
- ugt-46 (Putative UDP-glucuronosyltransferase ugt-46;glucuronosyltransferase)
- unc-15 (Paramyosin)
- unc-36 (Voltage-dependent calcium channel unc-36)
- unc-43 (Calcium/calmodulin-dependent protein kinase II association-domain domain-containing protein;Calcium/calmodulin-dependent protein kinase type II)
- unc-82 (Protein kinase domain-containing protein)
- unc-87 (Protein unc-87)
- unc-96 (CRE-UNC-96 protein)
- vha-13 (V-type proton ATPase catalytic subunit A)
- vha-14 (V-type proton ATPase subunit D)
- vha-5 (V-type proton ATPase 116 kDa subunit a 2)
- wah-1 (Pyr_redox_2 domain-containing protein)
- Y42A5A.1 (Aminopeptidase)
- ZC190.4 (SAM domain-containing protein)
- zipt-13 (Zrt (ZRT), Irt- (IRT-) like Protein Transporter)
- zyx-1 (Zyxin)
